# positive regulation of gene expression (GO:0010628) (part 2 of 2)

Organism: Homo sapiens
Source: miEAA, GO Annotations indirect mature

microRNAs, continued:
hsa-miR-3128, hsa-miR-3622b-5p, hsa-miR-4476, hsa-miR-16-1-3p, hsa-miR-4303, hsa-miR-4695-3p, hsa-miR-668-3p, hsa-miR-4743-5p, hsa-miR-3679-3p, hsa-miR-6073, hsa-miR-3688-5p, hsa-miR-4486, hsa-miR-1910-5p, hsa-miR-3126-5p, hsa-miR-208b-5p, hsa-miR-4735-3p, hsa-miR-519a-5p, hsa-miR-483-3p, hsa-miR-6807-3p, hsa-miR-1470, hsa-miR-4524b-3p, hsa-miR-96-5p, hsa-miR-3173-5p, hsa-miR-543, hsa-miR-196a-5p,
hsa-miR-8080, hsa-miR-34a-5p, hsa-miR-519c-5p, hsa-miR-6715b-3p, hsa-miR-200b-5p, hsa-miR-4774-5p, hsa-miR-8089, hsa-miR-567, hsa-miR-7-2-3p, hsa-miR-371b-3p, hsa-miR-4528, hsa-miR-1202, hsa-miR-4485-5p, hsa-miR-1267, hsa-miR-5011-5p, hsa-miR-6791-5p, hsa-miR-422a, hsa-miR-6823-5p, hsa-miR-8485, hsa-miR-504-3p, hsa-miR-4427, hsa-miR-19b-1-5p, hsa-miR-6828-5p, hsa-miR-519e-5p, hsa-miR-6760-5p,
hsa-miR-7110-5p, hsa-miR-8079, hsa-miR-4670-5p, hsa-miR-454-3p, hsa-miR-548bb-5p, hsa-miR-136-3p, hsa-miR-183-3p, hsa-miR-5190, hsa-miR-759, hsa-miR-19b-2-5p, hsa-miR-450a-2-3p, hsa-miR-1207-3p, hsa-miR-6887-5p, hsa-miR-2467-3p, hsa-miR-4291, hsa-miR-6831-3p, hsa-miR-203a-5p, hsa-miR-4693-3p, hsa-miR-708-3p, hsa-miR-6820-5p, hsa-miR-2110, hsa-miR-107, hsa-miR-548ap-5p, hsa-miR-367-5p, hsa-miR-4452,
hsa-miR-4256, hsa-miR-887-3p, hsa-miR-6756-5p, hsa-miR-1185-5p, hsa-miR-320a-3p, hsa-miR-4747-3p, hsa-miR-345-3p, hsa-miR-5088-5p, hsa-let-7b-3p, hsa-miR-586, hsa-miR-4784, hsa-miR-4740-3p, hsa-miR-4464, hsa-miR-4524a-5p, hsa-miR-1245a, hsa-miR-769-5p, hsa-miR-4474-3p, hsa-miR-6090, hsa-miR-6765-5p, hsa-miR-584-5p, hsa-miR-6740-3p, hsa-miR-3129-5p, hsa-miR-3121-3p, hsa-miR-3158-5p, hsa-miR-23a-5p,
hsa-miR-548t-5p, hsa-miR-382-3p, hsa-miR-6731-3p, hsa-miR-623, hsa-miR-3165, hsa-miR-6843-3p, hsa-miR-1285-5p, hsa-miR-183-5p, hsa-miR-320e, hsa-miR-3157-5p, hsa-miR-4425, hsa-miR-1225-3p, hsa-miR-4776-3p, hsa-miR-6867-3p, hsa-miR-513a-3p, hsa-miR-5011-3p, hsa-miR-559, hsa-miR-579-3p, hsa-miR-3616-5p, hsa-miR-342-3p, hsa-miR-3649, hsa-miR-7154-5p, hsa-miR-6894-5p, hsa-miR-6857-5p, hsa-miR-6806-5p,
hsa-miR-3140-5p, hsa-miR-4661-3p, hsa-miR-500b-3p, hsa-miR-1468-3p, hsa-miR-4762-3p, hsa-miR-519c-3p, hsa-miR-936, hsa-miR-144-5p, hsa-miR-4705, hsa-miR-4639-3p, hsa-miR-5698, hsa-miR-3196, hsa-miR-548g-5p, hsa-miR-301b-5p, hsa-miR-6509-5p, hsa-miR-7705, hsa-miR-3668, hsa-miR-545-5p, hsa-miR-4508, hsa-miR-8068, hsa-miR-7703, hsa-miR-1909-3p, hsa-miR-4786-5p, hsa-miR-135a-5p, hsa-miR-888-5p,
hsa-miR-6790-3p, hsa-miR-1237-3p, hsa-miR-4537, hsa-miR-7159-3p, hsa-miR-6503-5p, hsa-miR-548s, hsa-miR-1297, hsa-miR-6818-5p, hsa-miR-552-5p, hsa-miR-8082, hsa-miR-9-3p, hsa-miR-633, hsa-miR-548az-5p, hsa-miR-30d-5p, hsa-miR-641, hsa-miR-4255, hsa-miR-1181, hsa-miR-8081, hsa-miR-8070, hsa-miR-1912-3p, hsa-miR-6801-3p, hsa-miR-3065-3p, hsa-miR-582-3p, hsa-miR-6812-5p, hsa-miR-513b-5p,
hsa-miR-3925-5p, hsa-miR-98-5p, hsa-miR-6862-5p, hsa-miR-4686, hsa-miR-361-5p, hsa-miR-6817-5p, hsa-miR-615-3p, hsa-miR-4496, hsa-miR-644a, hsa-miR-1276, hsa-miR-1247-5p, hsa-miR-4666a-5p, hsa-miR-6516-3p, hsa-miR-3927-3p, hsa-miR-1268b, hsa-miR-4796-5p, hsa-miR-4493, hsa-miR-6835-3p, hsa-miR-6854-3p, hsa-miR-488-3p, hsa-miR-4706, hsa-miR-491-3p, hsa-miR-888-3p, hsa-miR-548o-5p, hsa-miR-4703-5p,
hsa-miR-1343-5p, hsa-miR-6500-5p, hsa-miR-758-3p, hsa-miR-6739-3p, hsa-miR-6889-3p, hsa-miR-6775-5p, hsa-miR-6884-5p, hsa-miR-7111-5p, hsa-miR-5003-3p, hsa-miR-378e, hsa-miR-3606-5p, hsa-miR-4728-3p, hsa-miR-5100, hsa-miR-6836-5p, hsa-miR-8074, hsa-miR-548h-5p, hsa-miR-548e-3p, hsa-miR-519a-3p, hsa-miR-29b-1-5p, hsa-miR-616-5p, hsa-miR-3929, hsa-miR-6844, hsa-miR-30d-3p, hsa-miR-6504-3p, hsa-miR-1307-3p,
hsa-miR-3191-3p, hsa-miR-3159, hsa-miR-5010-5p, hsa-miR-301a-5p, hsa-miR-622, hsa-miR-6862-3p, hsa-miR-7847-3p, hsa-miR-4254, hsa-miR-26a-1-3p, hsa-miR-383-3p, hsa-miR-4500, hsa-miR-129-5p, hsa-miR-4297, hsa-miR-32-3p, hsa-miR-6507-3p, hsa-miR-3922-3p, hsa-miR-412-3p, hsa-miR-370-3p, hsa-miR-4778-3p, hsa-miR-6822-5p, hsa-miR-619-3p, hsa-miR-6808-3p, hsa-miR-3133, hsa-miR-4524a-3p, hsa-miR-6773-3p,
hsa-miR-452-5p, hsa-miR-548b-3p, hsa-miR-487b-3p, hsa-miR-3180-5p, hsa-miR-6883-3p, hsa-miR-466, hsa-miR-6817-3p, hsa-miR-4499, hsa-miR-4761-3p, hsa-miR-5582-5p, hsa-miR-8088, hsa-miR-4527, hsa-miR-3674, hsa-miR-4273, hsa-miR-216b-3p, hsa-miR-6804-5p, hsa-miR-6848-3p, hsa-miR-7851-3p, hsa-miR-6771-3p, hsa-miR-495-5p, hsa-miR-296-3p, hsa-miR-520c-3p, hsa-miR-3928-3p, hsa-miR-4733-5p, hsa-miR-6800-5p,
hsa-miR-182-5p, hsa-miR-6824-3p, hsa-miR-892c-3p, hsa-miR-6880-3p, hsa-miR-8061, hsa-miR-1199-5p, hsa-miR-3680-3p, hsa-miR-5579-3p, hsa-miR-6813-5p, hsa-miR-503-5p, hsa-miR-8063, hsa-miR-4727-3p, hsa-miR-548av-5p, hsa-miR-4313, hsa-miR-23b-3p, hsa-miR-6130, hsa-miR-548as-3p, hsa-miR-4265, hsa-miR-6803-5p, hsa-miR-208a-5p, hsa-miR-6513-5p, hsa-miR-3156-5p, hsa-miR-548d-3p, hsa-miR-4446-3p, hsa-miR-3122,
hsa-miR-200b-3p, hsa-miR-675-3p, hsa-miR-330-3p, hsa-miR-943, hsa-miR-4777-5p, hsa-miR-675-5p, hsa-miR-636, hsa-miR-1323, hsa-miR-4736, hsa-miR-3920, hsa-miR-4487, hsa-miR-378a-3p, hsa-miR-497-3p, hsa-miR-550a-3-5p, hsa-miR-1299, hsa-miR-6069, hsa-miR-5582-3p, hsa-miR-1248, hsa-miR-5580-5p, hsa-miR-4743-3p, hsa-miR-1226-3p, hsa-miR-6888-5p, hsa-miR-5089-5p, hsa-miR-4664-5p, hsa-miR-4763-3p,
hsa-miR-6836-3p, hsa-miR-548aq-3p, hsa-miR-218-5p, hsa-miR-6838-3p, hsa-miR-3190-3p, hsa-miR-23c, hsa-miR-498-5p, hsa-miR-511-5p, hsa-miR-4777-3p, hsa-miR-449a, hsa-miR-6732-5p, hsa-miR-6868-3p, hsa-miR-4429, hsa-miR-582-5p, hsa-miR-4433b-3p, hsa-miR-6859-3p, hsa-miR-18a-5p, hsa-miR-892b, hsa-miR-6833-3p, hsa-miR-6514-5p, hsa-miR-6830-3p, hsa-miR-6881-3p, hsa-miR-150-3p, hsa-miR-507, hsa-miR-29a-5p,
hsa-miR-6755-3p, hsa-miR-6722-5p, hsa-miR-217-5p, hsa-miR-4790-3p, hsa-miR-374c-3p, hsa-miR-4259, hsa-miR-218-2-3p, hsa-miR-4530, hsa-miR-6833-5p, hsa-miR-6893-5p, hsa-miR-6858-3p, hsa-miR-576-5p, hsa-miR-5088-3p, hsa-miR-6803-3p, hsa-miR-3913-5p, hsa-miR-6788-3p, hsa-miR-208a-3p, hsa-miR-1295b-3p, hsa-miR-1288-5p, hsa-miR-4306, hsa-miR-7112-5p, hsa-miR-9500, hsa-miR-3936, hsa-miR-548az-3p, hsa-miR-6824-5p,
hsa-miR-4786-3p, hsa-miR-6735-5p, hsa-miR-29b-3p, hsa-miR-27b-3p, hsa-miR-324-5p, hsa-miR-1295b-5p, hsa-miR-548i, hsa-miR-3151-3p, hsa-miR-876-5p, hsa-miR-3620-3p, hsa-miR-6751-5p, hsa-miR-6126, hsa-miR-210-3p, hsa-miR-3198, hsa-miR-2682-3p, hsa-miR-4771, hsa-miR-1185-1-3p, hsa-miR-548au-5p, hsa-miR-1294, hsa-miR-6086, hsa-miR-5680, hsa-miR-6726-5p, hsa-miR-425-3p, hsa-miR-877-5p, hsa-miR-6835-5p,
hsa-miR-5589-3p, hsa-miR-199a-5p, hsa-miR-4475, hsa-miR-128-3p, hsa-miR-6769b-3p, hsa-miR-4432, hsa-miR-6861-3p, hsa-miR-4318, hsa-miR-4445-3p, hsa-miR-3934-3p, hsa-miR-6851-5p, hsa-miR-2861, hsa-miR-6819-3p, hsa-miR-139-5p, hsa-miR-3180, hsa-miR-4308, hsa-miR-6807-5p, hsa-miR-4659b-5p, hsa-miR-5001-3p, hsa-miR-6856-3p, hsa-miR-4755-3p, hsa-miR-383-5p, hsa-miR-3178, hsa-miR-5691, hsa-miR-6793-5p,
hsa-miR-4676-3p, hsa-miR-128-1-5p, hsa-miR-1238-3p, hsa-miR-516a-3p, hsa-miR-6883-5p, hsa-miR-6853-5p, hsa-miR-331-5p, hsa-miR-139-3p, hsa-miR-4321, hsa-miR-6796-3p, hsa-miR-4688, hsa-miR-1915-3p, hsa-miR-1178-3p, hsa-miR-19a-3p, hsa-miR-5003-5p, hsa-miR-130b-3p, hsa-miR-558, hsa-miR-5702, hsa-miR-205-5p, hsa-miR-941, hsa-miR-509-3-5p, hsa-miR-4700-3p, hsa-miR-3613-3p, hsa-miR-6782-5p, hsa-miR-3155b,
hsa-miR-5192, hsa-miR-376a-3p, hsa-miR-125a-5p, hsa-miR-4659b-3p, hsa-miR-191-5p, hsa-miR-30e-3p, hsa-miR-152-5p, hsa-miR-4756-5p, hsa-miR-6746-3p, hsa-miR-526a-5p, hsa-miR-5683, hsa-miR-6760-3p, hsa-miR-20a-3p, hsa-miR-4658, hsa-miR-3675-3p, hsa-miR-455-5p, hsa-miR-4795-5p, hsa-miR-4305, hsa-miR-651-5p, hsa-miR-6876-5p, hsa-miR-613, hsa-miR-548l, hsa-miR-378h, hsa-miR-1228-3p, hsa-miR-718,
hsa-miR-4311, hsa-miR-3199, hsa-miR-3153, hsa-miR-6499-3p, hsa-miR-1224-3p, hsa-miR-196b-3p, hsa-miR-483-5p, hsa-miR-663a, hsa-miR-24-3p, hsa-miR-4491, hsa-miR-136-5p, hsa-miR-873-5p, hsa-miR-548aa, hsa-miR-548t-3p, hsa-miR-3132, hsa-miR-5010-3p, hsa-miR-550b-2-5p, hsa-miR-345-5p, hsa-miR-4457, hsa-miR-4716-5p, hsa-miR-4691-5p, hsa-miR-4684-5p, hsa-miR-126-5p, hsa-miR-186-5p, hsa-miR-575,
hsa-miR-1228-5p, hsa-miR-4692, hsa-miR-4276, hsa-miR-3652, hsa-miR-4283, hsa-miR-6762-3p, hsa-miR-3972, hsa-miR-4801, hsa-miR-5007-3p, hsa-miR-4685-5p, hsa-miR-1537-5p, hsa-miR-653-3p, hsa-miR-588, hsa-miR-3662, hsa-miR-6776-5p, hsa-miR-1257, hsa-miR-940, hsa-miR-378d, hsa-miR-520g-5p, hsa-miR-4426, hsa-miR-627-3p, hsa-miR-2113, hsa-miR-4282, hsa-miR-4641, hsa-miR-4745-5p,
hsa-miR-30a-5p, hsa-miR-302a-3p, hsa-miR-3973, hsa-miR-520d-5p, hsa-miR-197-3p, hsa-miR-6845-3p, hsa-miR-6814-5p, hsa-miR-3611, hsa-miR-4731-5p, hsa-miR-4782-3p, hsa-miR-6748-3p, hsa-miR-642a-5p, hsa-miR-9-5p, hsa-miR-6872-3p, hsa-miR-4728-5p, hsa-miR-3179, hsa-miR-363-3p, hsa-miR-3177-5p, hsa-miR-8087, hsa-miR-6884-3p, hsa-miR-6512-3p, hsa-miR-6793-3p, hsa-miR-493-3p, hsa-miR-4300, hsa-miR-6826-5p,
hsa-miR-6780a-3p, hsa-miR-4309, hsa-miR-513c-5p, hsa-miR-5704, hsa-miR-4724-3p, hsa-miR-1229-3p, hsa-miR-145-5p, hsa-miR-3690, hsa-miR-3927-5p, hsa-miR-187-3p, hsa-miR-6510-3p, hsa-miR-4673, hsa-miR-154-3p, hsa-miR-4635, hsa-miR-3187-3p, hsa-miR-6831-5p, hsa-miR-4647, hsa-miR-6783-5p, hsa-miR-3941, hsa-miR-8066, hsa-miR-301a-3p, hsa-miR-1915-5p, hsa-miR-196b-5p, hsa-miR-203a-3p, hsa-miR-616-3p,
hsa-miR-3661, hsa-miR-6501-5p, hsa-miR-25-3p, hsa-miR-2355-5p, hsa-miR-6768-5p, hsa-miR-1229-5p, hsa-miR-3605-5p, hsa-miR-3671, hsa-miR-146a-3p, hsa-miR-7155-3p, hsa-miR-3149, hsa-miR-20b-5p, hsa-miR-3152-3p, hsa-miR-137-3p, hsa-miR-30c-2-3p, hsa-miR-4430, hsa-miR-4687-3p, hsa-let-7g-3p, hsa-miR-519b-5p, hsa-miR-4680-3p, hsa-miR-7855-5p, hsa-miR-7151-3p, hsa-miR-5001-5p, hsa-miR-300, hsa-miR-4421,
hsa-miR-122b-3p, hsa-miR-3686, hsa-miR-4725-3p, hsa-miR-4999-3p, hsa-miR-6889-5p, hsa-miR-6815-3p, hsa-miR-4423-3p, hsa-miR-3201, hsa-miR-4281, hsa-miR-6829-5p, hsa-miR-4445-5p, hsa-miR-5591-5p, hsa-miR-196a-3p, hsa-miR-8071, hsa-miR-3155a, hsa-miR-6890-5p, hsa-miR-92a-2-5p, hsa-miR-15a-5p, hsa-miR-4447, hsa-miR-4779, hsa-miR-522-5p, hsa-miR-6815-5p, hsa-miR-3960, hsa-miR-520f-5p, hsa-miR-29c-5p,
hsa-miR-1322, hsa-miR-6741-5p, hsa-miR-4646-3p, hsa-miR-193a-3p, hsa-miR-18a-3p, hsa-miR-4505, hsa-miR-30b-5p, hsa-miR-4436b-3p, hsa-miR-4329, hsa-miR-106b-5p, hsa-miR-212-3p, hsa-miR-1296-3p, hsa-miR-1247-3p, hsa-miR-4782-5p, hsa-miR-1324, hsa-miR-1469, hsa-miR-8062, hsa-miR-2115-3p, hsa-miR-6795-5p, hsa-miR-5090, hsa-miR-1301-3p, hsa-miR-7850-5p, hsa-miR-661, hsa-miR-574-5p, hsa-miR-532-3p,
hsa-miR-618, hsa-miR-890, hsa-miR-548y, hsa-miR-4261, hsa-miR-6887-3p, hsa-miR-3923, hsa-miR-181b-2-3p, hsa-miR-3184-5p, hsa-miR-7113-5p, hsa-miR-556-3p, hsa-miR-924, hsa-miR-504-5p, hsa-miR-6811-3p, hsa-miR-518e-5p, hsa-miR-3064-3p, hsa-miR-302d-3p, hsa-miR-608, hsa-miR-28-5p, hsa-miR-6792-3p, hsa-miR-4314, hsa-miR-525-5p, hsa-miR-223-5p, hsa-miR-4699-3p, hsa-miR-1183, hsa-miR-569,
hsa-miR-5093, hsa-let-7g-5p, hsa-miR-138-1-3p, hsa-miR-3622b-3p, hsa-miR-302c-5p, hsa-miR-4489, hsa-miR-4450, hsa-miR-6834-5p, hsa-miR-4454, hsa-miR-4288, hsa-miR-5681b, hsa-miR-4253, hsa-miR-3529-3p, hsa-miR-143-3p, hsa-miR-598-5p, hsa-miR-3119, hsa-miR-6736-3p, hsa-miR-3115, hsa-miR-378c, hsa-miR-585-3p, hsa-miR-377-3p, hsa-miR-509-5p, hsa-miR-571, hsa-miR-4685-3p, hsa-miR-4791,
hsa-miR-320b, hsa-miR-627-5p, hsa-miR-3187-5p, hsa-miR-302d-5p, hsa-miR-7107-3p, hsa-miR-6895-3p, hsa-miR-99a-5p, hsa-miR-6077, hsa-miR-6827-3p, hsa-miR-499a-3p, hsa-miR-4789-5p, hsa-miR-7977, hsa-miR-4292, hsa-miR-3116, hsa-miR-449c-5p, hsa-miR-212-5p, hsa-miR-6880-5p, hsa-miR-6731-5p, hsa-miR-4295, hsa-let-7f-1-3p, hsa-miR-6842-5p, hsa-miR-6085, hsa-miR-518f-5p, hsa-miR-4804-3p, hsa-miR-203b-3p,
hsa-miR-505-5p, hsa-miR-1-3p, hsa-miR-548w, hsa-miR-6805-5p, hsa-let-7f-2-3p, hsa-miR-25-5p, hsa-miR-526b-5p, hsa-let-7f-5p, hsa-miR-34a-3p, hsa-miR-4637, hsa-miR-27b-5p, hsa-miR-490-5p, hsa-miR-3182, hsa-miR-6769b-5p, hsa-miR-3646, hsa-miR-148a-5p, hsa-miR-4263, hsa-miR-195-5p, hsa-miR-6083, hsa-miR-6730-3p, hsa-miR-3943, hsa-miR-29c-3p, hsa-miR-6074, hsa-miR-1288-3p, hsa-miR-1207-5p,
hsa-miR-17-5p, hsa-miR-4433b-5p, hsa-miR-6129, hsa-miR-6783-3p, hsa-miR-6509-3p, hsa-miR-6893-3p, hsa-miR-3185, hsa-miR-1587, hsa-miR-27a-5p, hsa-miR-3692-5p, hsa-miR-299-3p, hsa-miR-766-5p, hsa-miR-4269, hsa-miR-5187-3p, hsa-miR-522-3p, hsa-miR-873-3p, hsa-miR-548n, hsa-miR-656-3p, hsa-miR-95-5p, hsa-miR-4436a, hsa-miR-548h-3p, hsa-miR-411-5p, hsa-miR-527, hsa-miR-3667-3p, hsa-miR-4669,
hsa-miR-6855-5p, hsa-miR-153-5p, hsa-miR-192-3p, hsa-miR-6759-3p, hsa-miR-3692-3p, hsa-miR-6780a-5p, hsa-miR-4328, hsa-miR-423-5p, hsa-miR-3942-5p, hsa-miR-513a-5p, hsa-miR-6799-3p, hsa-miR-6716-5p, hsa-miR-92b-5p, hsa-miR-520a-5p, hsa-miR-6165, hsa-miR-4271, hsa-miR-548k, hsa-miR-2115-5p, hsa-miR-371a-3p, hsa-miR-548ah-3p, hsa-miR-6885-3p, hsa-miR-4316, hsa-miR-331-3p, hsa-miR-2117, hsa-miR-3663-5p,
hsa-miR-5586-5p, hsa-miR-4798-5p, hsa-miR-2116-5p, hsa-miR-378i, hsa-miR-612, hsa-miR-4758-5p, hsa-miR-6828-3p, hsa-miR-4290, hsa-miR-632, hsa-miR-6719-3p, hsa-miR-6741-3p, hsa-miR-1224-5p, hsa-miR-526b-3p, hsa-miR-544a, hsa-miR-1268a, hsa-miR-1260b, hsa-miR-937-5p, hsa-miR-561-3p, hsa-miR-6847-5p, hsa-miR-650, hsa-miR-4632-5p, hsa-miR-4746-3p, hsa-miR-4310, hsa-miR-6769a-3p, hsa-miR-6795-3p,
hsa-miR-4668-5p, hsa-miR-4296, hsa-miR-146b-5p, hsa-miR-4712-3p, hsa-miR-153-3p, hsa-miR-382-5p, hsa-miR-6740-5p, hsa-miR-6857-3p, hsa-miR-5197-3p, hsa-miR-518c-3p, hsa-miR-591, hsa-miR-642b-5p, hsa-miR-1263, hsa-miR-6742-3p, hsa-miR-4787-3p, hsa-miR-3157-3p, hsa-miR-8077, hsa-miR-2276-5p, hsa-miR-3614-3p, hsa-miR-7109-5p, hsa-miR-7160-3p, hsa-miR-3685, hsa-miR-500a-3p, hsa-miR-369-5p, hsa-miR-1233-3p,
hsa-miR-4480, hsa-miR-6823-3p, hsa-miR-4477a, hsa-miR-557, hsa-miR-3117-3p, hsa-miR-516a-5p, hsa-miR-1279, hsa-miR-6079, hsa-miR-219b-3p, hsa-miR-3140-3p, hsa-miR-520c-5p, hsa-miR-664a-3p, hsa-miR-379-3p, hsa-miR-4717-3p, hsa-miR-876-3p, hsa-miR-429, hsa-miR-185-5p, hsa-miR-302c-3p, hsa-miR-92a-1-5p, hsa-miR-5579-5p, hsa-miR-5006-5p, hsa-miR-589-3p, hsa-miR-515-5p, hsa-miR-4708-5p, hsa-miR-1180-3p,
hsa-miR-520d-3p, hsa-miR-944, hsa-miR-381-3p, hsa-miR-4749-3p, hsa-miR-218-1-3p, hsa-miR-6875-5p, hsa-miR-548j-3p, hsa-miR-942-5p, hsa-miR-3689b-3p, hsa-miR-548ar-3p, hsa-miR-141-5p, hsa-miR-654-5p, hsa-miR-3942-3p, hsa-miR-448, hsa-miR-130a-5p, hsa-miR-3664-3p, hsa-miR-142-3p, hsa-miR-3176, hsa-miR-3127-3p, hsa-miR-3143, hsa-miR-495-3p, hsa-miR-20b-3p, hsa-miR-6859-5p, hsa-miR-6757-5p, hsa-miR-3613-5p,
hsa-miR-508-3p, hsa-miR-4691-3p, hsa-miR-27a-3p, hsa-miR-19b-3p, hsa-miR-541-3p, hsa-miR-4796-3p, hsa-miR-655-3p, hsa-miR-326, hsa-miR-3145-5p, hsa-miR-4680-5p, hsa-miR-342-5p, hsa-miR-548ar-5p, hsa-miR-4653-5p, hsa-miR-6753-3p, hsa-miR-4302, hsa-miR-1284, hsa-miR-6800-3p, hsa-miR-135b-5p, hsa-miR-4651, hsa-miR-3691-5p, hsa-miR-3935, hsa-miR-181d-5p, hsa-miR-5699-3p, hsa-miR-6511a-3p, hsa-miR-3911,
hsa-miR-6821-3p, hsa-miR-103b, hsa-miR-619-5p, hsa-miR-1179, hsa-miR-4287, hsa-miR-4418, hsa-miR-3678-3p, hsa-miR-410-3p, hsa-miR-939-3p, hsa-miR-6511a-5p, hsa-miR-4671-3p, hsa-miR-3918, hsa-miR-513b-3p, hsa-miR-5706, hsa-miR-4757-5p, hsa-miR-5572, hsa-miR-4284, hsa-miR-665, hsa-miR-548au-3p, hsa-miR-7515, hsa-miR-4770, hsa-miR-574-3p, hsa-miR-1277-3p, hsa-miR-6515-3p, hsa-miR-4536-5p,
hsa-miR-22-3p, hsa-miR-215-3p, hsa-miR-4731-3p, hsa-miR-6856-5p, hsa-miR-516b-5p, hsa-miR-33a-5p, hsa-miR-181c-5p, hsa-miR-1255a, hsa-miR-6816-5p, hsa-miR-6744-3p, hsa-miR-3691-3p, hsa-miR-30b-3p, hsa-miR-6781-3p, hsa-miR-548aj-5p, hsa-miR-548ac, hsa-miR-3922-5p, hsa-miR-1250-3p, hsa-miR-570-3p, hsa-miR-1233-5p, hsa-miR-767-5p, hsa-miR-892a, hsa-miR-6848-5p, hsa-miR-939-5p, hsa-miR-1237-5p, hsa-miR-4694-3p,
hsa-miR-3977, hsa-miR-6892-3p, hsa-miR-4799-5p, hsa-miR-5692a, hsa-miR-532-5p, hsa-miR-3689a-3p, hsa-miR-4741, hsa-miR-4529-5p, hsa-miR-134-5p, hsa-miR-568, hsa-miR-6502-3p, hsa-miR-1321, hsa-miR-6825-5p, hsa-miR-548ay-3p, hsa-miR-8064, hsa-miR-122b-5p, hsa-let-7a-2-3p, hsa-miR-155-3p, hsa-miR-4739, hsa-miR-4750-3p, hsa-miR-4538, hsa-miR-580-3p, hsa-miR-6768-3p, hsa-miR-378b, hsa-miR-3161,
hsa-miR-4719, hsa-miR-1244, hsa-miR-3150b-3p, hsa-miR-572, hsa-miR-3714, hsa-miR-5681a, hsa-miR-124-3p, hsa-miR-4497, hsa-miR-374b-3p, hsa-miR-211-3p, hsa-miR-6132, hsa-miR-23a-3p, hsa-miR-4322, hsa-miR-4503, hsa-miR-99b-5p, hsa-miR-4481, hsa-miR-367-3p, hsa-miR-3910, hsa-miR-6822-3p, hsa-miR-202-5p, hsa-miR-5590-5p, hsa-miR-6809-5p, hsa-miR-4761-5p, hsa-miR-4729, hsa-miR-4748,
hsa-miR-3183, hsa-miR-646, hsa-miR-365a-3p, hsa-miR-199a-3p, hsa-miR-5589-5p, hsa-miR-6787-3p, hsa-miR-7156-3p
